GO term: alcohol dehydrogenase (NAD+) activity
Species: Saccharomyces cerevisiae S288C
Database: Gene Ontology annotations
Description: Catalysis of the reaction: an alcohol + NAD+ = an aldehyde or ketone + NADH + H+.
Identifier: GO:0004022
Synonyms: aldo-keto reductase (NAD) activity
Parent terms: is a alcohol dehydrogenase [NAD(P)+] activity
Child terms with annotated genes: L-iditol 2-dehydrogenase (NAD+) activity (2); octanol dehydrogenase (NAD+) activity (1); indole-3-acetaldehyde reductase (NADH) activity (6); ethanol dehydrogenase (NAD+) activity (4); butanol dehydrogenase (NAD+) activity (3)
Aspect: molecular function
Evidence codes: IBA biological aspect of ancestor; IDA direct assay; IEA electronic annotation; IMP mutant phenotype; ISS sequence or structural similarity; RCA reviewed computational analysis

Genes annotated directly (8):
- GRE3 (trifunctional aldehyde reductase/xylose reductase/glucose 1-dehydrogenase (NADP(+))): enables, IEA
- HOM6 (homoserine dehydrogenase): enables, IEA
- ADH2 (alcohol dehydrogenase ADH2): enables, IDA PMID:3546317; IEA; IBA; RCA (part of bifid shunt; occurs in cytosol; has input acetaldehyde; has input hydron; has input NADH(2-)); 6 more
- ADH3 (alcohol dehydrogenase ADH3): enables, IDA PMID:3550419; IEA; IBA; RCA (part of bifid shunt; occurs in cytosol; has input acetaldehyde; has input hydron; has input NADH(2-)); 6 more
- SFA1 (bifunctional alcohol dehydrogenase/S-(hydroxymethyl)glutathione dehydrogenase): enables, IMP PMID:12499363; IDA PMID:8483449; IEA; IBA; 4 more
- ADH1 (alcohol dehydrogenase ADH1): enables, IDA PMID:6985717; IEA; IBA; RCA (part of bifid shunt; occurs in cytosol; has input acetaldehyde; has input hydron; has input NADH(2-)); 6 more
- ADH4 (alcohol dehydrogenase ADH4): enables, IMP PMID:3023838; IDA PMID:3282541; IEA; IBA; 7 more
- ADH5 (alcohol dehydrogenase ADH5): enables, IEA; ISS; IBA; RCA (part of bifid shunt; occurs in cytosol; has input acetaldehyde; has input hydron; has input NADH(2-)); 7 more

Further genes annotated to more specific terms (2):
- SOR2 (L-iditol 2-dehydrogenase SOR2)
- SOR1 (L-iditol 2-dehydrogenase SOR1)
